Organism: Homo sapiens
Source: Harmonizome dataset DISEASES Text-mining Gene-Disease Association Evidence Scores 2025
Set type: disease
Association: gene-disease associations from automated text-mining of biomedical literature
Measurement: association by text-mining

Genes (25):
DZIP1L, DSTYK, NECAP2, DNAJB11, GANAB, PRKCSH, PKHD1, UMOD, TMEM107, USP49, BYSL, WASHC5, MED20, ZFYVE26, NUAK2, CYB5R2, REEP1, CELSR2, TMEM67, COL11A2, SPG11, RAB7A, SPAST, MUC1, TRIM8

Gene list: CAKUT1
